# U2AF1 (U2 small nuclear RNA auxiliary factor 1)

Organism: Homo sapiens
Source: TransmiR v3, ChIP-seq

Level 1: binding at a predicted promoter (15):
- hsa-mir-10396a
- hsa-mir-10396b
- hsa-mir-10401
- hsa-mir-1302-10
- hsa-mir-1302-3
- hsa-mir-3190
- hsa-mir-3648-1
- hsa-mir-3648-2
- hsa-mir-4666a
- hsa-mir-663a
- hsa-mir-6724-1
- hsa-mir-6724-2
- hsa-mir-6724-3
- hsa-mir-6724-4
- hsa-mir-6859-2

Level 2: binding at a promoter supported by high-throughput data (11):
hsa-mir-762, hsa-mir-3680-1, hsa-mir-4651, hsa-mir-301b, hsa-mir-6816, hsa-mir-130b, hsa-mir-4485, hsa-mir-3115, hsa-mir-4639, hsa-mir-1226, hsa-mir-6859-3
